Phenotype: anterior ejaculatory duct
Species: Drosophila melanogaster
Database: FlyBase phenotype annotations (phenotypic class, or the anatomical structure affected)
Description: Duct that connects the vasa deferentia and accessory glands to the ejaculatory bulb in the male adult genitalia. It is 1.2mm long with an anterior dilated portion with a diameter of 120 micrometers, tapering to a narrow tube of 20 micrometers in diameter which enter the ejaculatory bulb. In the abdomen, it extends dorsally, then curves downward and to the left and loops over the rectum to the right side of segment 5 or 6. The duct wall consists of a single thick layer of epithelial cells lined with a thin chitinous intima surrounded by an inconspicuous outer sheath.
Identifier: FBbt:00004967
Parent terms: is a male-specific anatomical entity; is a ejaculatory duct epithelium; is a duct

Genes whose perturbation gives this phenotype (1):
- loco (locomotion defects): loco<358> PMID:18387173
